Transcription factor: NR2F2 (nuclear receptor subfamily 2 group F member 2)
Species: Homo sapiens
Database: ChEA3 tissue library, colon
Content: genes co-expressed with the factor in samples of this tissue

Co-expressed genes (300):
AC037482.2, PHF5A, AC087350.1, TMEM255B, MAGEA2B, CTA-276O3.4, AC091180.1, NR2F1, FJX1, COX6B1P5, AC018867.1, MYC, KRTAP2-3, SAPCD2P3, RP11-253M7.3, TRIB1, RP11-224O19.4, RP11-475I24.7, NIFKP9, RP11-602M11.4, TBCAP3, RPS20P31, RP4-756H11.4, ABHD17AP3, RP11-627K11.3,
RP11-1H8.1, PRPS1P2, TSPYL4, KTI12, RP11-5P18.1, TPRKBP2, RP11-365D23.2, FOSL1, RP11-397G5.2, MIPEPP1, CTC-571O20.1, FBXW4P1, DUSP5, UTP3, RP13-672B3.5, RP11-416A17.1, SNRPFP4, CH17-38B12.4, SERTAD2, MSTO2P, RP11-1H8.4, AC012314.19, ZNF281, RP11-60E8.4, ABHD17AP1,
EIF5AP3, TCF3P1, FBXO5, RP11-691F15.1, BYSL, RP11-248C1.4, RP11-87N3.6, SNRPCP19, DPRXP1, ATP6V0E1P1, RRS1, CST6, PHF5AP1, KRTAP2-5P, CH17-296N19.1, RP11-667M19.4, TMEM201, TWNK, DUSP8P5, CYCSP10, RP13-638C3.6, RP11-479I16.2, SCGB3A2, CAV2, FOXD1,
NPW, HASPIN, KRTAP4-7, RP13-26D14.2, SRSF2, AMOTL2, RHOQP1, UBE2FP3, TYW2, BRPF1, MED26, INPP5E, RNF225, KRTAP4-9, RP11-1084A12.1, GPAT2, SELENON, RP11-214K3.5, DUSP7, RNF26, CTXN1, RP11-231P20.5, NOL6, TSPAN5, NDUFB1P1,
RP1-134O19.3, CHAMP1, RP11-345I18.1, RP11-57B24.1, MAP4, RAC3, KLHL17, PDP1, AMIGO3, TEAD2, MAPK11, CTC-224D3.1, GABRD, SUPT4H1P1, ZNF142, CHST14, GAPDHS, MAGEA2, CNTNAP3P2, EID2, KCNQ2, CDK2AP1, CPLX1, ZNF324, PCNX3,
HNRNPA3P9, PEAR1, SOX12, BICD1, HOMER3, SRP68P3, RP11-1072C15.1, HOXC9, HNRNPA0, PLBD2, ZIC5, RP11-95I19.1, RP11-144H23.2, CYB5R3, UQCC4, CTU2, RP3-522J7.5, SLC25A1P1, OVGP1, SHC1, SEC14L1P1, CDT1, RNF103-CHMP3, LRRC14, PHF13,
WIZ, DNAAF5, BCL9L, TCEA1P4, ALYREF, CTD-2521M24.13, RP11-397P13.7, RP4-713B5.2, RTL8C, NT5DC2, RTN4RL2, DNAJC19P6, H2AX, PKMP3, RP11-700F16.2, MYH10, SRRM5, CRLF1, MTND3P4, RP11-96L14.7, PTBP1, ZNF579, NXN, SCARA3, BARHL1,
EIF1AD, MSTO1, CARM1, GALNT18, PNPLA5, EIF4EBP1P1, ZNF384, ITPRIP, MAGEB17, CCN1, MAGEE1, SEMA7A, RP11-753G20.2, CILP2, PROSER2, ELK3, GCSH, NLGN2, TYMS, VAT1, RP11-692M12.5, TSSK5P, CAV1, RP13-685P2.7, KHSRP,
HMGN1P3, DUTP2, SRM, ERF, NR1D1, RP11-90P5.1, SLC35F3, MYEOV, BBS10, PABIR2, SETD1A, NME1-NME2, NXPH4, TMEM132A, MAPK12, PABPC4, GPS1, RP13-1056D16.2, RAB11FIP5, M1AP, RPL7P9, AC255361.1, SH2D5, EID3, PLOD1,
ZFP36L1, UBQLN2, KCNT1, TMEFF1, RP11-384L8.2, ZNF646, ZNF304, RPL35AP30, MTHFD1L, AF224669.3, SRPX, PKN3, RDX, TUBG2, PRPF38B, RP11-627K11.5, WASF1, MAGEB2, RTL8A, LINGO1, TGFBR3L, TUBB6, POMGNT2, TUBB, RP5-884C9.3,
EGFL7, BDNF, IRX4, RP5-1087E8.2, GTF2H4, PUF60, DDX41, MDC1, KRT18P7, CHD5, ADNP2, ZNF512B, MED28P1, CTC-273B12.7, VARS1, PGP, ADAMTS7, GAL, METRN, PALM, RP3-425C14.6, RP11-715F3.1, DDX47, PMAIP1, ZIC2,
BCOR, AKR7A2P1, PLS3, DIPK1B, RP11-536L3.4, RPL23AP92, CSAG3, EID1, KLC2, AFAP1L1, GSTT2B, DXO, ANKRD33B, RPL7P49, PHC1P1, GAMT, PRPF8, WEE1, ZNF521, ZNF574, EHD2, SPRY4, AC133644.3, MFAP2, SLC27A6
